# Thiamine Deficiency

Organism: Homo sapiens
Source: DisGeNET, all sources
Class: Disease or Syndrome

Score 0.3 or more (1):
SERPINA1

Score below 0.1, mostly text-mined (16):
TKT SLC19A3 SLC19A2 APP HIF1A BNIP3 CHAT JAK2 MAOB PSEN1 SLC22A1 HNF1A WFS1 BECN1 PDP1 SLC35F3

UMLS: C0039841
